Organism: Rattus norvegicus
Source: Reactome, Enrichment Map gene sets
Note: members projected from human orthologs

Genes (22):
Apob, Cd14, Cd36, Fga, Fgb, Fgg, Gsdmd, Gsdme, Hmgb1, Hmgb1l1, Hmgb1l2, Lbp, LOC134483981, Ly96, S100a1, S100a8, S100a9, Tlr1, Tlr2, Tlr4, Tlr6, Tlr7

Pathway: Regulation of TLR by endogenous ligand
Identifier: R-RNO-5686938.1
